NRF1 (part 1 of 4)
Homo sapiens, Harmonizome dataset ENCODE Transcription Factor Targets

nuclear respiratory factor 1. This gene encodes a protein that homodimerizes and functions as a transcription factor which activates the expression of some key metabolic genes regulating cellular growth and nuclear genes required for respiration, heme biosynthesis, and mitochondrial DNA transcription and replication. The protein has also been associated with the regulation of neurite outgrowth. Alternative splicing results in multiple transcript variants. Confusion has occurred in bibliographic databases due to the shared symbol of NRF1 for this gene and for "nuclear factor (erythroid-derived 2)-like 1" which has an official symbol of NFE2L1. [provided by RefSeq, May 2014] (NCBI Entrez Gene Database, 4899)

Link: http://www.ncbi.nlm.nih.gov/gene/4899
Set type: transcription factor
Association: target gene-transcription factor associations by binding of transcription factor near transcription start site of gene
Measurement: transcription factor DNA-binding by ChIP-seq

Genes (10895):
AAA1 AAAS AADACL3 AADAT AAGAB AAK1 AAMDC AAMP AANAT AAR2 AARS1 AARSD1 AASDH AASDHPPT AASS AATF ABAT ABCA11P ABCA15P ABCA17P ABCA3 ABCA4 ABCA5 ABCA7 ABCA8
ABCB10 ABCB4 ABCB6 ABCB8 ABCB9 ABCC1 ABCC10 ABCC4 ABCC5 ABCC8 ABCD1 ABCD2 ABCD3 ABCE1 ABCF2 ABCF3 ABCG4 ABHD1 ABHD10 ABHD11 ABHD12 ABHD13 ABHD14A ABHD14A-ACY1 ABHD14B
ABHD15 ABHD17B ABHD17C ABHD18 ABHD2 ABHD3 ABHD5 ABHD6 ABI1 ABI2 ABI3 ABITRAM ABLIM2 ABRACL ABRAXAS1 ABRAXAS2 ABT1 ABTB1 ABTB2 ACAA1 ACAA2 ACACA ACAD10 ACAD11 ACAD8
ACAD9 ACADM ACADS ACADSB ACADVL ACAN ACAP2 ACAP3 ACAT1 ACAT2 ACBD3 ACBD4 ACBD5 ACBD6 ACBD7 ACCS ACD ACE ACER2 ACHE ACIN1 ACKR3 ACLY ACO1 ACOT12
ACOT13 ACOT4 ACOT7 ACOT8 ACOT9 ACOX1 ACP1 ACP2 ACP6 ACSL1 ACSL3 ACSL4 ACSM3 ACSS1 ACSS2 ACSS3 ACTA2 ACTB ACTG1 ACTL10 ACTL6A ACTMAP ACTN3 ACTN4 ACTR10
ACTR1A ACTR1B ACTR2 ACTR3 ACTR3B ACTR3C ACTR5 ACTR6 ACTR8 ACTRT3 ACVR1B ACVR2B ACY1 ACYP1 ACYP2 ADA ADAM10 ADAM12 ADAM15 ADAM17 ADAM19 ADAM22 ADAM23 ADAM28 ADAM9
ADAMTS1 ADAMTS14 ADAMTS2 ADAMTS20 ADAMTS5 ADAMTS6 ADAMTSL3 ADAP1 ADAP2 ADAR ADARB1 ADARB2 ADAT2 ADAT3 ADCK1 ADCK2 ADCK5 ADCY1 ADCY6 ADCY9 ADD1 ADGRA3 ADGRB1 ADGRB2 ADGRB3
ADGRE5 ADGRF3 ADGRG5 ADGRV1 ADH5 ADHFE1 ADI1 ADIPOR1 ADIPOR2 ADISSP ADK ADNP ADNP2 ADO ADPGK ADPRH ADPRM ADPRS ADRA2B ADRA2C ADRB2 ADRM1 ADSS2 AEBP2 AFAP1
AFAP1L1 AFAP1L2 AFDN AFDN-DT AFF1 AFF4 AFG1L AFG2A AFG2B AFG3L1P AFG3L2 AFMID AFTPH AGA AGAP1 AGAP11 AGAP3 AGBL3 AGBL5 AGFG1 AGFG2 AGGF1 AGL AGO1 AGO2
AGO3 AGPAT1 AGPAT3 AGPAT4 AGPAT5 AGPS AGTPBP1 AGTRAP AHCTF1 AHCYL1 AHCYL2 AHI1 AHI1-DT AHNAK AHR AHSA1 AICDA AIDA AIFM1 AIFM2 AIG1 AIM2 AIMP1 AIMP2 AIP
AIRIM AJM1 AK2 AK3 AK4 AK5 AK7 AK8 AK9 AKAP1 AKAP10 AKAP11 AKAP13 AKAP17A AKAP7 AKAP8 AKAP8L AKAP9 AKIP1 AKIRIN1 AKIRIN2 AKNA AKR1A1 AKR1B1 AKR1B15
AKR1C8 AKR7A2 AKT1 AKT1S1 AKT2 AKTIP ALAD ALAS1 ALCAM ALDH16A1 ALDH18A1 ALDH1A3 ALDH1B1 ALDH1L1 ALDH2 ALDH3A2 ALDH4A1 ALDH5A1 ALDH6A1 ALDH9A1 ALDOA ALDOC ALG1 ALG10B ALG11
ALG12 ALG13 ALG14 ALG2 ALG3 ALG5 ALG6 ALG8 ALG9 ALK ALKBH1 ALKBH2 ALKBH4 ALKBH5 ALKBH6 ALKBH7 ALKBH8 ALMS1 ALOXE3 ALPK3 ALS2 ALX4 ALYREF AMACR AMD1
AMDHD1 AMDHD2 AMER1 AMIGO1 AMIGO3 AMN1 AMOT AMOTL1 AMOTL2 AMPD1 AMPD2 AMPD3 AMPH AMZ2 AMZ2P1 ANAPC1 ANAPC10 ANAPC11 ANAPC13 ANAPC15 ANAPC16 ANAPC2 ANAPC4 ANAPC5 ANAPC7
ANG ANGEL1 ANGEL2 ANGPTL5 ANK2 ANK3 ANKAR ANKDD1A ANKEF1 ANKFY1 ANKH ANKHD1 ANKHD1-EIF4EBP3 ANKIB1 ANKLE1 ANKMY1 ANKMY2 ANKRA2 ANKRD10 ANKRD11 ANKRD12 ANKRD13A ANKRD13B ANKRD13C ANKRD13C-DT
ANKRD13D ANKRD16 ANKRD17 ANKRD18DP ANKRD19P ANKRD20A4P ANKRD24 ANKRD26 ANKRD27 ANKRD30A ANKRD30BL ANKRD31 ANKRD33B ANKRD34A ANKRD34B ANKRD34C ANKRD35 ANKRD36 ANKRD36B ANKRD37 ANKRD39 ANKRD42 ANKRD44 ANKRD46 ANKRD49
ANKRD52 ANKRD53 ANKRD6 ANKS1A ANKS3 ANKS6 ANKZF1 ANLN ANO10 ANO6 ANO8 ANP32A ANP32B ANP32E ANTKMT ANTXR2 ANXA11 ANXA2 ANXA2R ANXA3 ANXA4 ANXA5 ANXA7 ANXA9 AOPEP
AOX1 AP1AR AP1B1 AP1G1 AP1G2 AP1M1 AP1S1 AP1S2 AP1S3 AP2A1 AP2A2 AP2B1 AP2M1 AP2S1 AP3B1 AP3D1 AP3M1 AP3M2 AP3S1 AP3S2 AP4B1 AP4E1 AP4M1 AP4S1 AP5M1
AP5S1 AP5Z1 APAF1 APBA1 APBA3 APBB1 APBB1IP APBB2 APBB3 APC APCDD1L APEH APEX2 APH1A APH1B API5 APIP APLF APLP1 APMAP APOA1 APOA5 APOBEC3C APOBEC3H APOC1
APOE APOF APOL2 APOLD1 APOM APOO APP APPBP2 APPL1 APPL2 APRT APTX AQP11 AQP9 AQR ARAF ARAP3 ARB2A ARC ARCN1 ARF1 ARF3 ARF4 ARF5 ARF6
ARFGAP1 ARFGAP2 ARFGAP3 ARFGEF1 ARFGEF2 ARFIP1 ARFIP2 ARG2 ARGLU1 ARHGAP1 ARHGAP10 ARHGAP12 ARHGAP15 ARHGAP17 ARHGAP18 ARHGAP19 ARHGAP19-SLIT1 ARHGAP21 ARHGAP22 ARHGAP25 ARHGAP26 ARHGAP28 ARHGAP29 ARHGAP30 ARHGAP31
ARHGAP39 ARHGAP4 ARHGAP42 ARHGAP44 ARHGAP5 ARHGAP5-AS1 ARHGDIA ARHGDIB ARHGEF1 ARHGEF10 ARHGEF11 ARHGEF12 ARHGEF17 ARHGEF18 ARHGEF2 ARHGEF26 ARHGEF26-AS1 ARHGEF3 ARHGEF39 ARHGEF7 ARID1A ARID1B ARID2 ARID3B ARID4A
ARID4B ARID5A ARIH1 ARIH2 ARIH2OS ARK2N ARL1 ARL10 ARL13B ARL14EP ARL15 ARL16 ARL2 ARL2-SNX15 ARL2BP ARL3 ARL4A ARL4C ARL5A ARL5B ARL6 ARL6IP1 ARL6IP4 ARL6IP5 ARL6IP6
ARL8A ARL8B ARMC1 ARMC10 ARMC12 ARMC2 ARMC3 ARMC5 ARMC6 ARMC7 ARMC8 ARMC9 ARMCX2 ARMCX5 ARMCX5-GPRASP2 ARMCX6 ARMH1 ARMH3 ARNT ARPC1A ARPC1B ARPC2 ARPC3 ARPC4 ARPC4-TTLL3
ARPC5 ARPC5L ARPIN ARPIN-AP3S2 ARRB1 ARRB2 ARRDC1 ARRDC1-AS1 ARRDC2 ARRDC3 ARRDC4 ARSA ARSB ARSD ARSJ ARSK ARTN ARV1 ARVCF AS3MT ASAH1 ASAH2B ASB1 ASB16-AS1 ASB2
ASB3 ASB6 ASB7 ASB8 ASCC1 ASCC3 ASCL1 ASCL4 ASF1A ASF1B ASGR1 ASH1L ASH2L ASIC1 ASIC4 ASL ASNS ASNSD1 ASPDH ASPH ASPHD2 ASPM ASPNAT ASPRV1 ASPSCR1
ASRGL1 ASTE1 ASTL ASXL1 ASXL2 ASZ1 ATAD1 ATAD2 ATAD2B ATAD3A ATAD3B ATAD5 ATE1 ATF1 ATF2 ATF4 ATF5 ATF6 ATF6B ATF7 ATF7IP ATF7IP2 ATG10 ATG101 ATG12
ATG13 ATG14 ATG16L1 ATG16L2 ATG2A ATG2B ATG3 ATG4B ATG4C ATG4D ATG5 ATG7 ATG9A ATIC ATL1 ATL2 ATL3 ATM ATN1 ATOH7 ATOSA ATOSB ATOX1 ATP10D ATP11A
ATP11B ATP13A1 ATP13A2 ATP1A1 ATP1B1 ATP1B3 ATP23 ATP2A1 ATP2A2 ATP2A3 ATP2B1 ATP2B4 ATP2C1 ATP2C2 ATP5F1A ATP5F1B ATP5F1C ATP5F1D ATP5F1E ATP5IF1 ATP5MC1 ATP5MC2 ATP5MC3 ATP5ME ATP5MF
ATP5MF-PTCD1 ATP5MG ATP5MJ ATP5MK ATP5PB ATP5PD ATP5PF ATP5PO ATP6AP1 ATP6AP2 ATP6V0A2 ATP6V0B ATP6V0C ATP6V0D1 ATP6V0E1 ATP6V0E2 ATP6V1A ATP6V1B2 ATP6V1C1 ATP6V1C2 ATP6V1D ATP6V1E1 ATP6V1F ATP6V1G1 ATP6V1G2
ATP7B ATP8A1 ATP8A2 ATP8B2 ATP8B3 ATP8B5P ATP9A ATP9B ATPAF1 ATPAF2 ATPSCKMT ATR ATRAID ATRIP ATRN ATXN1 ATXN10 ATXN2 ATXN2L ATXN7 ATXN7L2 ATXN7L3 ATXN7L3B AUH AUNIP
AUP1 AURKA AURKAIP1 AURKB AUTS2 AVEN AVL9 AVPI1 AXDND1 AXIN1 AXIN2 AZI2 AZIN1 AZIN2 B2M B3GALNT2 B3GALT4 B3GALT5-AS1 B3GALT6 B3GAT2 B3GAT3 B3GNT1 B3GNT2 B3GNT4 B3GNT7
B3GNT9 B4GALNT1 B4GALT1 B4GALT2 B4GALT3 B4GALT5 B4GALT6 B4GALT7 B9D1 B9D2 BABAM1 BABAM2 BACC1 BAD BAG1 BAG2 BAG3 BAG4 BAG5 BAHD1 BAIAP2 BAK1 BAMBI BANF1 BANK1
BANP BAP1 BARD1 BASP1 BASP1-AS1 BATF BATF3 BAZ1A BAZ1B BAZ2A BAZ2B BBC3 BBIP1 BBLN BBOF1 BBS1 BBS10 BBS12 BBS2 BBS4 BBS5 BBS7 BBS9 BBX BCAN
BCAP29 BCAP31 BCAS2 BCAS3 BCAS4 BCAT1 BCAT2 BCCIP BCDIN3D BCKDHA BCKDHB BCKDK BCL10 BCL2 BCL2A1 BCL2L1 BCL2L11 BCL2L12 BCL2L13 BCL2L14 BCL3 BCL6 BCL6B BCL7A BCL7B
BCL7C BCL9 BCLAF1 BCO2 BCOR BCR BCRP2 BCS1L BDH2 BDNF-AS BDP1 BEAN1 BEND3 BEND6 BEST4 BET1 BET1L BEX1 BEX4 BFAR BHLHA9 BHLHE22 BHLHE40 BHLHE41 BICD1
BICD2 BICDL1 BICDL3P BICRA BID BIK BIN1 BIN2 BIN3 BIRC2 BIRC3 BIRC5 BIRC6 BIVM BKGD BLCAP BLK BLM BLMH BLOC1S1 BLOC1S1-RDH5 BLOC1S2 BLOC1S3 BLOC1S4 BLOC1S5
BLOC1S5-TXNDC5 BLOC1S6 BLTP2 BLTP3A BLTP3B BLVRB BMAL1 BMAL2 BMERB1 BMP2K BMP3 BMPR1A BMPR1B BMPR2 BMS1 BNIP1 BNIP2 BNIP3 BNIP3L BNIP5 BOC BOD1 BOD1L1 BOLA1 BOLA3
BOLA3-DT BOP1 BORA BORCS5 BORCS6 BORCS7 BORCS7-ASMT BORCS8 BORCS8-MEF2B BPGM BPHL BPI BPNT1 BPTF BRAF BRAP BRAT1 BRCA1 BRCA2 BRCC3 BRD10 BRD3 BRD3OS BRD7 BRD8
BRD9 BRF1 BRF2 BRI3 BRI3BP BRINP3 BRIP1 BRIX1 BRK1 BRME1 BRMS1 BRMS1L BROX BRPF1 BRPF3 BRSK2 BRWD1 BRWD3 BSCL2 BSDC1 BSG BSN BSN-DT BST2 BTAF1
BTBD1 BTBD10 BTBD19 BTBD3 BTBD6 BTBD7 BTBD8 BTBD9 BTC BTD BTF3 BTF3L4 BTG1 BTG2 BTG3 BTN1A1 BTN2A1 BTN2A2 BTN3A1 BTN3A2 BTRC BUB1 BUB1B BUB3 BUD13
BUD23 BYSL BZW1 BZW2 C10orf88 C10orf95 C11orf24 C11ORF48 C11orf58 C11orf65 C11orf68 C11orf71 C11orf91 C12orf42 C12orf57 C12orf60 C14orf119 C15orf40 C15orf61 C16orf46 C16orf54 C16orf86 C16orf95 C17orf58 C17orf75
C18ORF21 C18orf32 C18orf54 C19orf12 C19orf25 C19orf44 C19orf47 C19orf48P C19orf53 C19orf73 C1D C1GALT1 C1GALT1C1 C1orf122 C1orf159 C1orf174 C1orf21 C1orf216 C1orf220 C1orf35 C1orf50 C1orf52 C1orf53 C1orf56 C1orf74
C1QBP C1QTNF3 C1QTNF4 C1RL C1RL-AS1 C1S C20orf96 C21orf58 C21orf91 C22orf23 C22orf39 C22orf46P C2CD2 C2CD2L C2CD3 C2CD4D C2CD5 C2orf15 C2orf42 C2orf68 C2orf69 C2orf76 C3 C3orf18 C3orf38
C3orf62 C3orf70 C4orf33 C4orf46 C5orf15 C5orf22 C5orf24 C5orf34 C5orf52 C6orf120 C6orf62 C6orf89 C7orf25 C8G C8orf44 C8orf44-SGK3 C8orf48 C8orf58 C8orf76 C8orf82 C9orf163 C9orf40 C9orf43 C9orf72 C9orf78
C9orf85 CA11 CA13 CA14 CA2 CA5B CA5BP1 CA9 CAAP1 CAB39 CAB39L CABIN1 CABLES1 CABLES2 CABYR CACFD1 CACNA1B CACNA1E CACNA1G CACNA1S CACNA2D1 CACNA2D2 CACNB3 CACTIN CACUL1
CACYBP CAD CADM1 CADM4 CADPS CADPS2 CAGE1 CAHM CALB1 CALB2 CALCOCO1 CALCOCO2 CALD1 CALHM2 CALHM6 CALM1 CALM2 CALM3 CALR CALR3 CALU CALY CAMK1D CAMK2D CAMK2G
CAMK4 CAMKK1 CAMKK2 CAMKMT CAMLG CAMSAP1 CAMSAP2 CAMSAP3 CAMTA1 CAMTA2 CAND1 CAND2 CANT1 CANX CAP1 CAPN10 CAPN15 CAPN5 CAPN7 CAPNS1 CAPNS2 CAPRIN1 CAPRIN2 CAPZA1 CAPZA2
CAPZB CARD19 CARF CARHSP1 CARINH CARM1 CARMIL1 CARMIL3 CARNMT1 CARS1 CARS2 CASC2 CASC3 CASD1 CASK CASKIN1 CASKIN2 CASP2 CASP3 CASP6 CASP7 CASP8AP2 CASP9 CAST CASTOR1
CASTOR2 CASTOR3P CASZ1 CAT CATSPER2P1 CATSPERD CATSPERE CATSPERG CATSPERT CAV1 CAVIN1 CBARP CBFA2T2 CBFA2T3 CBFB CBL CBLB CBLL1 CBLN1 CBLN3 CBR1 CBR4 CBS CBX1 CBX2
CBX3 CBX3P2 CBX4 CBX5 CBX6 CBX7 CBX8 CBY1 CC2D1A CC2D1B CC2D2B CCAR1 CCAR2 CCDC102A CCDC102B CCDC106 CCDC107 CCDC116 CCDC12 CCDC124 CCDC126 CCDC127 CCDC13 CCDC134 CCDC136
CCDC138 CCDC142 CCDC146 CCDC148 CCDC149 CCDC15 CCDC150 CCDC152 CCDC157 CCDC160 CCDC163 CCDC167 CCDC169 CCDC169-SOHLH2 CCDC170 CCDC171 CCDC174 CCDC18 CCDC181 CCDC184 CCDC186 CCDC191 CCDC197 CCDC198 CCDC22
CCDC25 CCDC28A CCDC28B CCDC32 CCDC34 CCDC38 CCDC42 CCDC43 CCDC47 CCDC51 CCDC57 CCDC59 CCDC6 CCDC61 CCDC66 CCDC7 CCDC71 CCDC71L CCDC77 CCDC78 CCDC80 CCDC82 CCDC83 CCDC85B CCDC85C
CCDC86 CCDC87 CCDC88A CCDC88B CCDC88C CCDC9 CCDC90B CCDC92 CCDC93 CCDC97 CCL15 CCM2 CCN1 CCN2 CCN3 CCNA2 CCNB1 CCNB1IP1 CCNB2 CCNC CCND2 CCND3 CCNDBP1 CCNE1 CCNE2
CCNF CCNG1 CCNG2 CCNH CCNI CCNI2 CCNJ CCNJL CCNK CCNL1 CCNL2 CCNO CCNP CCNQ CCNT1 CCNT2 CCNYL1 CCP110 CCPG1 CCR1 CCR10 CCR6 CCR7 CCS CCSAP
CCSER1 CCSER2 CCT2 CCT3 CCT4 CCT5 CCT6A CCT6A2P CCT6A3P CCT6B CCT7 CCT8 CD101 CD14 CD151 CD160 CD164 CD19 CD1D CD200 CD22 CD244 CD248 CD27 CD274
CD2BP2 CD300A CD302 CD320 CD34 CD37 CD40 CD44 CD46 CD47 CD52 CD55 CD58 CD59 CD6 CD63 CD7 CD70 CD72 CD74 CD81 CD82 CD83 CD8A CD9
CD99L2 CD99P1 CDAN1 CDC123 CDC14A CDC20 CDC20B CDC23 CDC25B CDC25C CDC26 CDC27 CDC34 CDC37 CDC37L1 CDC40 CDC42 CDC42BPA CDC42BPB CDC42BPG CDC42EP3 CDC42EP4 CDC42SE1 CDC42SE2 CDC45
CDC50A CDC5L CDC6 CDC7 CDC73 CDCA2 CDCA3 CDCA4 CDCA7 CDCA7L CDCA8 CDCP1 CDH1 CDH10 CDH15 CDH17 CDH2 CDHR1 CDHR2 CDIN1 CDIP1 CDIPT CDK1 CDK10 CDK11A
CDK11B CDK12 CDK13 CDK16 CDK17 CDK19 CDK2 CDK20 CDK2AP2 CDK4 CDK5 CDK5R1 CDK5R2 CDK5RAP1 CDK5RAP2 CDK5RAP3 CDK6 CDK7 CDK9 CDKAL1 CDKL1 CDKL2 CDKL3 CDKL5 CDKN1C
CDKN2A CDKN2AIP CDKN2B CDKN2B-AS1 CDKN2C CDKN2D CDKN3 CDNF CDON CDPF1 CDR2 CDRT15P3 CDS2 CDT1 CDV3 CDX4 CDYL2 CEBPA CEBPB CEBPD CEBPE CEBPG CEBPZ CELF1 CELF6
CELSR3 CEMIP2 CEMP1 CENATAC CEND1 CENPA CENPB CENPBD1P CENPC CENPF CENPH CENPI CENPK CENPL CENPM CENPN CENPO CENPP CENPQ CENPS CENPS-CORT CENPT CENPU CENPV CEP104
CEP120 CEP126 CEP131 CEP135 CEP15 CEP152 CEP162 CEP164 CEP170 CEP19 CEP192 CEP20 CEP250 CEP290 CEP295 CEP350 CEP41 CEP43 CEP44 CEP55 CEP57 CEP57L1 CEP63 CEP68 CEP70
CEP72 CEP76 CEP78 CEP83 CEP85 CEP85L CEP89 CEP95 CEP97 CEPT1 CERCAM CERK CERS1 CERS2 CERS4 CERS5 CERS6 CERT1 CES2 CES3 CETN2 CETN3 CETN4P CFAP119 CFAP126
CFAP184 CFAP20 CFAP206 CFAP20DC CFAP210 CFAP251 CFAP263 CFAP298 CFAP36 CFAP410 CFAP418 CFAP43 CFAP44 CFAP46 CFAP52 CFAP53 CFAP57 CFAP58 CFAP61 CFAP68 CFAP70 CFAP77 CFAP97 CFD CFDP1
CFL1 CFL1P1 CFL2 CFLAR CFLAR-AS1 CGAS CGB2 CGGBP1 CGN CGREF1 CGRRF1 CHAC1 CHAC2 CHAF1A CHAF1B CHAMP1 CHCHD1 CHCHD10 CHCHD2 CHCHD3 CHCHD4 CHCHD5 CHCHD6 CHCHD7 CHCT1
CHD1L CHD3 CHD4 CHD6 CHD7 CHD8 CHD9 CHDH CHEK1 CHEK2 CHEK2P2 CHERP CHIC1 CHIC2 CHKA CHKB CHKB-CPT1B CHL1 CHLSN CHMP1A CHMP1B CHMP2A CHMP2B CHMP3 CHMP4B
CHMP4C CHMP5 CHMP7 CHORDC1 CHP1 CHPF CHRAC1 CHRNA3 CHRNA7 CHRNB2 CHST10 CHST11 CHST12 CHST13 CHST14 CHST15 CHST2 CHST3 CHST7 CHST8 CHTF18 CHTF8 CHTOP CHUK CHURC1
CHURC1-FNTB CIAO1 CIAO2A CIAO2B CIAO3 CIAPIN1 CIB1 CIB2 CIBAR1 CIBAR1-DT CIC CIDECP1 CILK1 CILP CIMAP1B CIMAP3 CIMIP5 CIMIP6 CINP CIP2A CIPC CIRBP CIRBP-AS1 CISD1 CISD2
CISD3 CISH CIT CITED2 CITED4 CIZ1 CKAP2 CKAP2L CKAP4 CKAP5 CKB CKLF CKLF-CMTM1 CKS1B CKS2 CLASP1 CLASRP CLBA1 CLCC1 CLCF1 CLCN2 CLCN3 CLCN5 CLCN6 CLCN7
CLDN1 CLDN12 CLDN23 CLDN3 CLDN4 CLDN6 CLDN7 CLDN9 CLDND1 CLDND2 CLEC11A CLEC16A CLGN CLHC1 CLIC2 CLIC4 CLINT1 CLIP1 CLIP2 CLIP3 CLIP4 CLK1 CLK2 CLK4 CLMB
CLN3 CLN5 CLN6 CLN8 CLNS1A CLOCK CLP1 CLPB CLPTM1 CLPTM1L CLPX CLSPN CLSTN1 CLSTN3 CLTA CLTB CLTC CLTCL1 CLU CLUH CLUHP3 CLUL1 CLYBL CMAHP CMAS
CMBL CMC1 CMC2 CMC4 CMKLR1 CMPK1 CMSS1 CMTM3 CMTR1 CMTR2 CNBP CNDP2 CNEP1R1 CNIH1 CNIH4 CNKSR2 CNKSR3 CNN3 CNNM2 CNNM3 CNNM4 CNOT1 CNOT10 CNOT11 CNOT12
CNOT2 CNOT3 CNOT4 CNOT6 CNOT6L CNOT7 CNOT8 CNOT9 CNP CNPPD1 CNPY2 CNPY3 CNPY4 CNR2 CNST CNTD1 CNTFR CNTLN CNTN4 CNTNAP1 CNTROB COA1 COA3 COA4 COA5
COA7 COA8 COASY COBLL1 COCH COG1 COG2 COG3 COG4 COG5 COG6 COG8 COIL COL13A1 COL14A1 COL19A1 COL25A1 COL26A1 COL27A1 COL2A1 COL4A1 COL4A2 COL4A3 COL4A4 COL6A4P1
COL7A1 COL9A2 COL9A3 COLGALT1 COLGALT2 COMMD10 COMMD2 COMMD3 COMMD3-BMI1 COMMD6 COMMD7 COMMD8 COMTD1 COP1 COPA COPB1 COPB2 COPG1 COPRS COPS2 COPS3 COPS4 COPS5 COPS6 COPS7A
COPS7B COPS8 COPS9 COPZ1 COQ10A COQ10B COQ2 COQ3 COQ4 COQ6 COQ7 COQ8A COQ8B COQ9 CORIN CORO1A CORO1C CORO2A CORO7 CORO7-PAM16 COTL1 COX10 COX11 COX14 COX15
COX17 COX18 COX19 COX20 COX4I1 COX5A COX5B COX6A1 COX6A2 COX6B1 COX6C COX7A2 COX7A2L COX7C COX8A COXFA4 COXFA4L2 COXFA4L3 CPAP CPEB2 CPEB3 CPEB4 CPED1 CPLANE1 CPLANE2
CPNE1 CPNE3 CPNE8 CPOX CPPED1 CPQ CPS1 CPSF1 CPSF2 CPSF3 CPSF4 CPSF6 CPSF7 CPT1A CPT1C CPT2 CPTP CPZ CR1L CRABP1 CRACR2A CRACR2B CRAT CRB2 CRBN
CRCP CREB1 CREB3 CREB3L2 CREB3L4 CREBBP CREBRF CREG1 CREG2 CRELD1 CRELD2 CREM CRH CRIM1 CRIP3 CRIPT CRISPLD1 CRK CRKL CRLF3 CRLS1 CRMP1 CRNDE CROT CRPPA
CRTAP CRTC1 CRTC2 CRTC3 CRY1 CRY2 CRYBB2P1 CRYL1 CRYM CRYZ CRYZL1 CS CSAD CSAG1 CSDE1 CSE1L CSF2RB CSGALNACT2 CSK CSKMT CSNK1A1 CSNK1D CSNK1G2 CSNK2A1 CSPG5
CSPP1 CSRNP1 CSRNP2 CSRNP3 CSRP1 CSRP2 CSTB CSTF1 CSTF2 CSTF2T CSTF3 CT55 CTBP1 CTBP1-DT CTBP2 CTBS CTCF CTCFL CTDNEP1 CTDP1 CTDSP1 CTDSP2 CTDSPL CTDSPL2 CTF1
CTH CTNNA1 CTNNA2 CTNNA3 CTNNAL1 CTNNB1 CTNNBIP1 CTNNBL1 CTNND2 CTNS CTPS1 CTR9 CTSA CTSB CTSC CTSD CTSF CTSH CTSL CTSO CTSV CTSZ CTTN CTTNBP2NL CTU1
CTU2 CTXN1 CUEDC2 CUL1 CUL2 CUL3 CUL4A CUL5 CUL7 CUL9 CUTA CUTC CUX1 CWC15 CWC22 CWC27 CWF19L2 CXADR CXCL12 CXCR4 CXCR5 CXorf38 CXorf58 CXorf65 CXXC1
CXXC4 CXXC5 CYB561 CYB561A3 CYB561D1 CYB561D2 CYB5A CYB5B CYB5D1 CYB5D2 CYB5R2 CYB5R3 CYB5R4 CYB5R5 CYBA CYBC1 CYBRD1 CYC1 CYCS CYFIP1 CYFIP2 CYLD CYP1B1 CYP20A1 CYP24A1
CYP26B1 CYP27B1 CYP2R1 CYP2U1 CYP46A1 CYP4V2 CYP51A1 CYP7B1 CYREN CYRIB CYS1 CYSRT1 CYSTM1 CYTH1 CYTH2 CYTH3 CYTH4 CYTIP CZIB D2HGDH DAAM1 DACT1 DACT3 DAD1 DAG1
DAGLA DAGLB DALRD3 DANCR DAP DAP3 DAPK1 DAPK2 DAPK3 DARS1 DARS2 DAW1 DAZAP1 DAZAP2 DBF4 DBI DBIL5P DBNDD1 DBNL DBP DBT DCAF1 DCAF10 DCAF11 DCAF12
DCAF13 DCAF15 DCAF16 DCAF17 DCAF4 DCAF4L2 DCAF5 DCAF6 DCAF7 DCAF8 DCAKD DCBLD2 DCC DCDC1 DCK DCLK2 DCLRE1A DCLRE1B DCLRE1C DCP1A DCP1B DCP2 DCPH1 DCPS DCTD
DCTN1 DCTN2 DCTN3 DCTN4 DCTN5 DCTN6 DCTPP1 DCUN1D1 DCUN1D2 DCUN1D3 DCUN1D4 DCUN1D5 DCXR DDA1 DDAH1 DDAH2 DDB1 DDB2 DDHD1 DDHD2 DDI2 DDIAS DDIT3 DDIT4 DDN
DDO DDOST DDRGK1 DDX1 DDX10 DDX11 DDX11L10 DDX11L2 DDX12P DDX17 DDX18 DDX19A DDX19B DDX20 DDX23 DDX24 DDX25 DDX27 DDX31 DDX39A DDX39B DDX3X DDX41 DDX42 DDX46
DDX47 DDX5 DDX50 DDX51 DDX52 DDX54 DDX55 DDX56 DDX59 DDX6 DDX60 DEAF1 DECR1 DECR2 DEDD DEDD2 DEF6 DEGS1 DEK DELE1 DEMA1 DENND10 DENND10P1 DENND1A DENND2B
DENND2C DENND2D DENND3 DENND4A DENND4B DENND5A DENND5B DENND6A DENR DEPDC1 DEPDC1B DEPDC4 DEPDC5 DEPDC7 DEPTOR DERA DERL1 DERL2 DERL3 DES DESI1 DESI2 DET1 DEXI DFFB
DGAT1 DGAT2 DGCR2 DGCR6 DGCR6L DGCR8 DGKA DGKD DGKE DGKG DGKH DGKQ DGLUCY DGUOK DHCR24 DHCR7 DHDDS DHDH DHFR DHFR2 DHODH DHRS11 DHRS12 DHRS13 DHRS3
DHRS4 DHRS4-AS1 DHRS4L2 DHRS7 DHRS7B DHRSX DHTKD1 DHX15 DHX29 DHX30 DHX33 DHX34 DHX35 DHX36 DHX37 DHX38 DHX57 DHX58 DHX8 DHX9 DIABLO DIAPH1 DIAPH2 DIAPH3 DICER1
DICER1-AS1 DIDO1 DIP2A DIP2B DIP2C DIPK2A DIRAS1 DIRAS2 DIRAS3 DIRC3 DIS3 DIS3L DIS3L2 DISC1 DISP2 DISP3 DIXDC1 DKC1 DKFZP434A062 DKKL1 DLAT DLD DLEC1 DLEU1 DLEU2
DLEU7 DLG2 DLG4 DLGAP1 DLGAP5 DLL1 DLL4 DLST DLX1 DLX2 DLX3 DLX4 DLX6 DMAC1 DMAC2 DMAC2L DMAP1 DMRT3 DMRTA1 DMRTB1 DMTF1 DMWD DMXL1 DMXL2 DNA2
DNAAF1 DNAAF10 DNAAF19 DNAAF2 DNAAF3 DNAAF4-CCPG1 DNAAF5 DNAAF8 DNAAF9 DNAH11 DNAH12 DNAH14 DNAH7 DNAI1 DNAI4 DNAI7 DNAJA1 DNAJA2 DNAJA3 DNAJB1 DNAJB11 DNAJB12 DNAJB13 DNAJB14 DNAJB2
DNAJB4 DNAJB5 DNAJB6 DNAJB9 DNAJC1 DNAJC10 DNAJC11 DNAJC13 DNAJC14 DNAJC15 DNAJC16 DNAJC17 DNAJC18 DNAJC19 DNAJC21 DNAJC24 DNAJC25 DNAJC25-GNG10 DNAJC27 DNAJC27-AS1 DNAJC28 DNAJC3 DNAJC30 DNAJC4 DNAJC5
DNAJC6 DNAJC7 DNAJC8 DNAJC9 DNAJC9-AS1 DNAL1 DNALI1 DNASE1L1 DNASE2 DNER DNLZ DNM1 DNM1L DNM2 DNM3 DNMBP DNMT1 DNMT3A DNPEP DNTTIP2 DOC2B DOC2GP DOCK10 DOCK2 DOCK3
DOCK4 DOCK8 DOCK8-AS1 DOCK9 DOHH DOK1 DOK2 DOK3 DOK6 DOLK DOLPP1 DONSON DOP1A DORIP1 DOT1L DPAGT1 DPCD DPF2 DPF3 DPH1 DPH2 DPH3 DPH5 DPH6 DPH7
DPM1 DPM2 DPM3 DPP3 DPP4 DPP6 DPP7 DPP8 DPP9 DPPA4 DPY19L1 DPY19L2 DPY19L2P2 DPY19L2P3 DPY19L2P4 DPY19L3 DPY19L4 DPY30 DPYD DPYSL3 DQX1 DR1 DRAM1 DRAM2 DRAP1
DRAXIN DRC1 DRC10 DRC11 DRC2 DRC3 DRC5 DRC8 DRC9 DRG1 DRG2 DROSHA DSCR4 DSCR8 DSE DSG2 DSN1 DSTN DSTYK DTD2 DTL DTNA DTNB DTNBP1 DTWD1
DTWD2 DTX3L DTX4 DTYMK DUS1L DUS2 DUS3L DUS4L DUSP1 DUSP10 DUSP11 DUSP12 DUSP14 DUSP15 DUSP16 DUSP18 DUSP19 DUSP2 DUSP22 DUSP23 DUSP28 DUSP4 DUSP5 DUSP6 DUSP7
DUT DVL1 DVL2 DXO DYM DYNC1H1 DYNC1I2 DYNC1LI1 DYNC1LI2 DYNC2H1 DYNC2I1 DYNC2I2 DYNC2LI1 DYNLL1 DYNLRB1 DYNLRB2 DYNLT1 DYNLT2 DYNLT2B DYNLT3 DYNLT4 DYNLT5 DYRK1A DYRK1B DYRK2
DYRK3 DYRK4 DZANK1 DZIP1 DZIP3 E2F1 E2F3 E2F5 E2F6 E2F7 E2F8 E4F1 EAF2 EAPP EARS2 EBAG9 EBF1 EBI3 EBNA1BP2 EBP EBPL ECD ECE1 ECE2 ECEL1
ECEL1P2 ECH1 ECHDC1 ECHDC2 ECI1 ECI2 ECM2 ECPAS ECSIT EDC3 EDC4 EDEM1 EDEM2 EDEM3 EDF1 EDN1 EDRF1 EEA1 EED EEF1A1 EEF1AKMT1 EEF1AKMT2 EEF1AKMT3 EEF1B2 EEF1D
EEF1DP3 EEF1G EEF2 EEF2K EEF2KMT EEFSEC EEIG1 EEIG2 EEPD1 EFCAB11 EFCAB13 EFCAB14 EFCAB6 EFEMP2 EFHC1 EFHD1 EFL1 EFNA1 EFNA4 EFNA5 EFNB2 EFR3A EFR3B EFTUD2 EGFEM1P
EGFR EGLN2 EGLN3 EGOT EGR1 EGR2 EGR3 EGR4 EHD1 EHD3 EHD4 EHMT1 EI24 EID1 EID2 EID2B EID3 EIF1 EIF1AD EIF1AX EIF1B EIF2A EIF2AK1 EIF2AK3 EIF2AK4
EIF2B1 EIF2B2 EIF2B3 EIF2B4 EIF2B5 EIF2D EIF2S1 EIF2S2 EIF2S3 EIF3A EIF3B EIF3D EIF3E EIF3G EIF3J EIF3K EIF3L EIF3M EIF4A1 EIF4A2 EIF4A3 EIF4B EIF4E EIF4E2 EIF4EBP2
EIF4EBP3 EIF4ENIF1 EIF4G1 EIF4G2 EIF4G3 EIF4H EIF5 EIF5A EIF5B EIF6 EIPR1 ELAC1 ELAC2 ELAPOR2 ELAVL1 ELAVL3 ELF3 ELK1 ELK4 ELL ELL2 ELMO1 ELMO2 ELMOD2 ELMOD3
